Organism: Homo sapiens
Source: Harmonizome dataset TISSUES Text-mining Tissue Protein Expression Evidence Scores
Set type: tissue
Association: protein-tissue associations from automated text-mining of biomedical literature
Measurement: association by text-mining

Genes (123):
- CLEC4M (C-type lectin domain family 4 member M)
- CLEC4G (C-type lectin domain family 4 member G)
- STAB1 (stabilin 1)
- STAB2 (stabilin 2)
- MRC1 (mannose receptor C-type 1)
- PLEKHM3 (pleckstrin homology domain containing M3)
- KIAA0753 (KIAA0753)
- AP1B1 (adaptor related protein complex 1 subunit beta 1)
- CD209 (CD209 molecule)
- ICAM1 (intercellular adhesion molecule 1)
- DPY19L1 (dpy-19 like C-mannosyltransferase 1)
- CAV1 (caveolin 1)
- F8 (coagulation factor VIII)
- VWF (von Willebrand factor)
- ICAM3 (intercellular adhesion molecule 3)
- USP11 (ubiquitin specific peptidase 11)
- HBA1 (hemoglobin subunit alpha 1)
- TLR1 (toll like receptor 1)
- HBA2 (hemoglobin subunit alpha 2)
- PPP6R2 (protein phosphatase 6 regulatory subunit 2)
- SCARF1 (scavenger receptor class F member 1)
- LYVE1 (lymphatic vessel endothelial hyaluronan receptor 1)
- EHD3 (EH domain containing 3)
- ASGR1 (asialoglycoprotein receptor 1)
- ITPKC (inositol-trisphosphate 3-kinase C)
- NLRP4 (NLR family pyrin domain containing 4)
- CD80 (CD80 molecule)
- ALB (albumin)
- DGKE (diacylglycerol kinase epsilon)
- CD4 (CD4 molecule)
- TLR3 (toll like receptor 3)
- LMO3 (LIM domain only 3)
- VEGFA (vascular endothelial growth factor A)
- PDCD1LG2 (programmed cell death 1 ligand 2)
- RPS18P12 (ribosomal protein S18 pseudogene 12)
- RPS18 (ribosomal protein S18)
- CLCF1 (cardiotrophin like cytokine factor 1)
- PDCD1 (programmed cell death 1)
- KDR (kinase insert domain receptor)
- WNT2 (Wnt family member 2)
- TFEC (transcription factor EC)
- RAMP2 (receptor activity modifying protein 2)
- CD86 (CD86 molecule)
- FGF16 (fibroblast growth factor 16)
- MARCO (macrophage receptor with collagenous structure)
- RPS2 (ribosomal protein S2)
- NOS3 (nitric oxide synthase 3)
- CHRDL2 (chordin like 2)
- IL6 (interleukin 6)
- NLRP1 (NLR family pyrin domain containing 1)
- RTKN (rhotekin)
- CPD (carboxypeptidase D)
- CXCL16 (C-X-C motif chemokine ligand 16)
- ZNF224 (zinc finger protein 224)
- FASLG (Fas ligand)
- MAN2B1 (mannosidase alpha class 2B member 1)
- MCAM (melanoma cell adhesion molecule)
- RND3 (Rho family GTPase 3)
- FLT1 (fms related receptor tyrosine kinase 1)
- HHIP (hedgehog interacting protein)
- VCAM1 (vascular cell adhesion molecule 1)
- EDN1 (endothelin 1)
- TNF (tumor necrosis factor)
- TLR9 (toll like receptor 9)
- EFEMP1 (EGF-like fibulin extracellular matrix protein 1)
- NLRP3 (NLR family pyrin domain containing 3)
- TICAM2 (TIR domain containing adaptor molecule 2)
- ESAM (endothelial cell adhesion molecule)
- HLA-B (major histocompatibility complex, class I, B)
- F9 (coagulation factor IX)
- AATF (apoptosis antagonizing transcription factor)
- GLG1 (golgi glycoprotein 1)
- CD55 (CD55 molecule (Cromer blood group))
- NLRC4 (NLR family CARD domain containing 4)
- FGL2 (fibrinogen like 2)
- TLR4 (toll like receptor 4)
- SGO1 (shugoshin 1)
- AIM2 (absent in melanoma 2)
- ESM1 (endothelial cell specific molecule 1)
- CD81 (CD81 molecule)
- RAC3 (Rac family small GTPase 3)
- RAC1 (Rac family small GTPase 1)
- CD44 (CD44 molecule (IN blood group))
- IL10 (interleukin 10)
- MMP2 (matrix metallopeptidase 2)
- IRF3 (interferon regulatory factor 3)
- FZD4 (frizzled class receptor 4)
- CDH5 (cadherin 5)
- EDNRB (endothelin receptor type B)
- DGCR8 (DGCR8 microprocessor complex subunit)
- GPBAR1 (G protein-coupled bile acid receptor 1)
- JAM3 (junctional adhesion molecule 3)
- WRN (WRN RecQ like helicase)
- DDAH1 (dimethylarginine dimethylaminohydrolase 1)
- CD274 (CD274 molecule)
- LSS (lanosterol synthase)
- NRP1 (neuropilin 1)
- CEACAM5 (CEA cell adhesion molecule 5)
- ENTPD1 (ectonucleoside triphosphate diphosphohydrolase 1)
- SLC6A6 (solute carrier family 6 member 6)
- ADCY9 (adenylate cyclase 9)
- TFPI2 (tissue factor pathway inhibitor 2)
- ROCK2 (Rho associated coiled-coil containing protein kinase 2)
- TNFAIP3 (TNF alpha induced protein 3)
- TRIAP1 (TP53 regulated inhibitor of apoptosis 1)
- CD46 (CD46 molecule)
- IL33 (interleukin 33)
- TGFB1 (transforming growth factor beta 1)
- GPT (glutamic--pyruvic transaminase)
- SRGN (serglycin)
- MBTPS1 (membrane bound transcription factor peptidase, site 1)
- HGF (hepatocyte growth factor)
- CDH13 (cadherin 13)
- ISG20 (interferon stimulated exonuclease gene 20)
- CXCR6 (C-X-C motif chemokine receptor 6)
- IL4R (interleukin 4 receptor)
- CD68 (CD68 molecule)
- IFNL3 (interferon lambda 3)
- CCL3 (C-C motif chemokine ligand 3)
- KLK15 (kallikrein related peptidase 15)
- MBL2 (mannose binding lectin 2)
- FOXP3 (forkhead box P3)
- ANXA4 (annexin A4)

Gene set: liver sinusoidal endothelial cell
Liver sinusoidal endothelial cells (LSEC) constitute the sinusoidal wall, also called the endothelium, or endothelial lining. (BRENDA Tissue and Enzyme Source Ontology, BTO_0001251)
